Organism: Homo sapiens
Source: miEAA, NPInter mature

microRNAs (42):
hsa-miR-548s hsa-miR-19a-3p hsa-miR-516a-3p hsa-miR-548o-3p hsa-miR-888-3p hsa-miR-1262 hsa-miR-454-3p hsa-miR-497-3p hsa-miR-125a-3p hsa-miR-570-3p hsa-miR-646 hsa-miR-335-3p hsa-miR-1299 hsa-miR-629-3p hsa-miR-18b-3p hsa-miR-3190-5p hsa-miR-96-3p hsa-miR-1323 hsa-miR-19b-1-5p hsa-miR-4318 hsa-miR-3145-3p hsa-miR-548u hsa-miR-493-3p hsa-miR-2278 hsa-miR-548l
hsa-miR-4258 hsa-miR-518c-3p hsa-miR-1271-5p hsa-miR-1275 hsa-miR-18a-3p hsa-miR-363-3p hsa-miR-516b-3p hsa-miR-539-5p hsa-miR-299-3p hsa-miR-548t-5p hsa-miR-548d-3p hsa-miR-185-3p hsa-miR-146a-3p hsa-miR-146b-3p hsa-miR-608 hsa-miR-548h-5p hsa-miR-4306

microRNA set: SIK3
